Set: Pheochromocytoma
Species: Homo sapiens
Database: Enrichr library Rare Diseases GeneRIF Gene Lists
Set type: genes associated with a disease
Resource: https://www.ncbi.nlm.nih.gov/gene/about-generif

Genes (238):
ABL1, ADCYAP1, ADCYAP1R1, ADIPOQ, ADIPOR1, ADM, ADM2, ADORA2A, ADRA2C, ADRB3, AKT1, APP, ARHGAP36, ARHGEF1, ARNT, ATOH1, ATRX, BCL2, BCL2L11, BIRC5, BRAF, BRK1, BTG2, CA9, CACNA1A,
CAMK2A, CBX5, CCND1, CDC42, CDKN1B, CDKN2A, CDKN2B, CDKN2C, CDX2, CEP162, CHGA, CHRM1, CNTN4, COL18A1, CPE, CREB1, CRH, CRHR1, CRHR2, CTSK, CUL4A, DACH1, DHX9, DLK1, DPYSL2,
DRD2, EGF, EGLN1, EGLN2, EGLN3, ELAVL1, ELAVL4, ENO1, ENO2, EPAS1, EPO, EPOR, ERBB2, FAIM, FARP1, FAS, FEV, FEZ1, FGF2, FGF21, FGFR1, FGFR2, FH, FLT1, FSHR,
GAL, GALR2, GATA3, GHRL, GM2A, GRIN2B, GSK3B, HBEGF, HIF1A, HRAS, HSD17B10, HSP90AA1, HSPH1, HTT, IDH1, IDH2, IGF1R, IGF2, IL13RA2, IL17RD, IL5, IL6, INHA, IRF3, JUNB,
KAT2B, KCNJ5, KCNN3, KDR, KIF1B, KMT2D, L1CAM, LAMA3, LEPR, LGALS3, LGR5, MAOA, MAPK1, MAPK14, MAX, MC1R, MDH2, MDM2, MEN1, MGAT5B, MIR101-1, MIR15A, MIR16-1, MIR182, MIR183,
MIR195, MIR210, MIR96, MITF, MLANA, MLPH, MTOR, MYC, MYCN, MYO5B, MYRIP, NF1, NFKB1, NGB, NGF, NGFR, NISCH, NKX2-1, NME1, NPY1R, NPY2R, NTF3, NTRK1, PARD6A, PAX8,
PHOX2B, PIK3CA, PLA2G3, PLAGL1, PLGRKT, PNMT, POU5F1, PPP2R1A, PRDM16, PRDM2, PRKCE, PRLH, PRLHR, PSAP, PTEN, PTGS2, PTPN11, PTTG1, PTX3, RAC1, RASA2, REG4, RELA, REN, REST,
RET, RGS6, RIT1, RIT2, RPS6KB1, RPS6KB2, RWDD3, SCG2, SCG3, SCG5, SCT, SDHA, SDHAF2, SDHAF3, SDHB, SDHC, SDHD, SKP2, SLC18A1, SLC18A2, SLC6A2, SLC7A5, SLC7A8, SLC9A5, SMIM3,
SNAI1, SNCA, SOD1, SOD2, SOS1, SOX9, SPP1, SSTR1, SSTR2, SSTR3, STAT3, STMN1, STMN2, SYP, SYT1, TERT, TGFB1, TH, TMEM127, TNF, TP53, TRPV2, TWIST1, UBE4B, UCN3,
UCP1, USP10, UTS2, UTS2R, VAPA, VCAM1, VCL, VEGFA, VGF, VHL, WNT1, ZFYVE27, ZNF367
